# bone regeneration

Organism: Gallus gallus
Source: Gene Ontology annotations
Aspect: biological process
Evidence codes: IEA electronic annotation

The regrowth of bone following its loss or destruction.

Genes annotated directly (2):
- FZD9 (frizzled class receptor 9): involved in, IEA
- CCN3 (cellular communication network factor 3): involved in, IEA

Identifier: GO:1990523
Parent terms: is a tissue regeneration
